# PMC5593157-supp Mcs.A000778 Supplemental Table1.xlsx-19 Genes rearrangements-ALK ALK

Organism: Homo sapiens
Source: Enrichr library Rummagene kinases
Set type: gene sets mined from supplementary tables of open-access papers
Resource: https://rummagene.com/

Genes (17):
- RARA (retinoic acid receptor alpha)
- PDGFRA (platelet derived growth factor receptor alpha)
- EWSR1 (EWS RNA binding protein 1)
- RET (ret proto-oncogene)
- BCL2 (BCL2 apoptosis regulator)
- ETV4 (ETS variant transcription factor 4)
- BCR (BCR activator of RhoGEF and GTPase)
- BRAF (B-Raf proto-oncogene, serine/threonine kinase)
- EGFR (epidermal growth factor receptor)
- ETV5 (ETS variant transcription factor 5)
- KMT2A (lysine methyltransferase 2A)
- ROS1 (ROS proto-oncogene 1, receptor tyrosine kinase)
- TMPRSS2 (transmembrane serine protease 2)
- ETV1 (ETS variant transcription factor 1)
- RAF1 (Raf-1 proto-oncogene, serine/threonine kinase)
- NTRK1 (neurotrophic receptor tyrosine kinase 1)
- ETV6 (ETS variant transcription factor 6)

Study: PMC5593157
